Organism: Caenorhabditis elegans
Source: WormCat

Genes (3):
ZK1240.5, ZK1240.8, ZK1240.9

Category: Proteolysis proteasome: E3: TRIM
